Organism: Mus musculus
Source: Alliance of Genome Resources disease annotations
Evidence codes: IEA electronic annotation

Associated genes (1):
- Gnaq (guanine nucleotide binding protein, alpha q polypeptide): implicated via orthology, IEA based on GNAQ (Hsa)

Disease: familial multiple nevi flammei
A capillary disease characterized by dark red to purple, nonelevated, sharply circumscribed patches which blanch on pressure with a glass, do not spontaneously regress, and have normal rates endothelial cell turnover.
Identifier: DOID:0111529
Synonyms: capillary malformations; CMAL; CMC; Congenital Capillary Malformations; congenital capillary malformations, 1; familial multiple port-wine stains
Parent terms: is a capillary disease; is a Port-Wine Stain; is a Vascular Malformations
